# neuroblastoma

Organism: Homo sapiens
Source: DISEASES (Jensen lab), experiments channel; confidence from 1 to 5

An autonomic nervous system neoplasm that derives from immature nerve cells.

Genes annotated directly: confidence 1, TIGA (35):
- ABCA12 (ATP binding cassette subfamily A member 12)
- ANXA9 (annexin A9)
- ATP1B2 (ATPase Na+/K+ transporting subunit beta 2)
- BNIPL (BCL2 interacting protein like)
- C1orf56 (chromosome 1 open reading frame 56)
- CD68 (CD68 molecule)
- CDC42SE1 (CDC42 small effector 1)
- CERS2 (ceramide synthase 2)
- CTXND2 (cortexin domain containing 2)
- DNAH2 (dynein axonemal heavy chain 2)
- EFNB3 (ephrin B3)
- EIF4A1 (eukaryotic translation initiation factor 4A1)
- FXR2 (FMR1 autosomal homolog 2)
- GABPB2 (GA binding protein transcription factor subunit beta 2)
- HSD17B12 (hydroxysteroid 17-beta dehydrogenase 12)
- LIN28B (lin-28 RNA binding posttranscriptional regulator B)
- LRIG2 (leucine rich repeats and immunoglobulin like domains 2)
- MAGI3 (membrane associated guanylate kinase, WW and PDZ domain containing 3)
- MINDY1 (MINDY lysine 48 deubiquitinase 1)
- MLLT11 (MLLT11 transcription factor 7 cofactor)
- MMP20 (matrix metallopeptidase 20)
- MMP27 (matrix metallopeptidase 27)
- MMP7 (matrix metallopeptidase 7)
- MPDU1 (mannose-P-dolichol utilization defect 1)
- PRUNE1 (prune exopolyphosphatase 1)
- RSRC1 (arginine and serine rich coiled-coil 1)
- SAT2 (spermidine/spermine N1-acetyltransferase family member 2)
- SETDB1 (SET domain bifurcated histone lysine methyltransferase 1)
- SH3PXD2A (SH3 and PX domains 2A)
- SHBG (sex hormone binding globulin)
- SLK (STE20 like kinase)
- SOX15 (SRY-box transcription factor 15)
- STN1 (STN1 subunit of CST complex)
- TP53 (tumor protein p53)
- WRAP53 (WD repeat containing antisense to TP53)

Genes annotated directly: confidence 2, TIGA (15):
STK33, TCF25, GPR78, LMO1, CPZ, HMX1, TRMT44, RIC3, HACE1, FANCA, SPIRE2, BARD1, TUBB3, MC1R, PRL

Identifier: DOID:769
Synonyms: neuroblastomas
Parent terms: is a autonomic nervous system neoplasm; is a Primitive Peripheral Neuroectodermal Tumors; is a Neuroblastic Tumor
